Organism: Homo sapiens
Source: GenCC gene-disease validity submissions

Genes (1):
- ZMYM3 (zinc finger MYM-type containing 3): moderate (x-linked, G2P) PMID:36586412; strong (x-linked, PanelApp Australia) PMID:24721225 PMID:36586412

Disease: intellectual developmental disorder, X-linked 112
Identifier: MONDO:0957496
